# ZNF717 (zinc finger protein 717)

Organism: Homo sapiens
Source: ChEA3 tissue library, prostate
Content: genes co-expressed with the factor in samples of this tissue

Co-expressed genes (299):
ZNF772 ANKRD20A3P HEMK2 BX004987.1 SNX18P3 ZNF736 ZNF254 ZNF780A ZNF780B ZNF782 ZNF808 ZNF441 ZNF253 RP11-255H23.2 ZNF708 ZBTB37 ZNF91 RBM12B TTC21B MAGI1 ZNF417 ZFYVE16 DNAJB14 BP-21264C1.1 ZNF721
ZNF43 ZNF197 ZNF141 BDP1 LRBA STEAP2 ZSCAN23 ZNF680 SECISBP2L TRPM7 EPM2AIP1 SPICE1 GUSBP1 ZNF480 SENP7 MCM9 ZNF606 ZNF280D ANKEF1 ZNF737 ZNF493 ANKRD20A8P ZNF33B SCAI PTGR2
RANBP2 WDFY3 GUSBP2 DMXL2 STX17 SAR1B RLIM ZNF528 USP33 DUXAP9 ATOSA ADGRV1 ZNF621 CREB1 ZMYM4 ZNF429 TRAPPC11 PDE12 HERC2P4 KRABD5 PGGT1B ZNF678 PUS7L SBF2 RP3-449O17.1
ZNF148 ZNF675 TTC6 ARID2 ZNF510 TAOK1 UBN2 AVL9 TMEM161B LINC00680 TAF1 KIDINS220 RPGRIP1L ZDHHC21 RP11-1023L17.1 BMS1P1 SPG11 CCDC186 HAUS3 BRWD1 ZNF470 JAK2 JMY ZNF260 TET2
CCDC171 PHLPP2 LCORL AL354822.1 NDUFS1 LMLN CLASP2 MOB1B TOGARAM1 ZNF559 ZNF852 ZNF322 FAM47E ZNF433 ATRX SETD7 RP11-504P24.3 HIBCH TEX9 ZNF84 ZNF891 SLC30A9 ZZZ3 ACSM3 ZNF543
ZNF529 GUSBP9 ZNF701 RAPGEF6 KRABD2 LUZP2 DIAPH2 KANSL1L CAPN7 CLCN3 AK9 AC024560.3 LATS1 USF3 USP9Y CECR7 ZFP30 ZNF462 NAALADL2 ZNF264 TFPI LONP2 ZNF100 CCDC144BP PCMTD1
POLK DCAF16 POLR1HASP NAIP ZNF17 GOLGB1 CHD6 ZNF107 NSD1 SEPSECS ZNF573 CFAP70 TIGD1 ZNF773 ZNF776 ZNF542P ZNF283 PPP3CA ZNF682 STK3 GALNT11 ATP11B CEP70 ZNF451 ARHGAP28
ATP7A FAM151B ZNF559-ZNF177 ARSG MTX3 WDR19 TP53INP1 KMT2C ZNF616 KCNJ13 SHPRH NEK4 BMPR2 SLC30A4 SLC9A7 VPS13C PLCB4 DENND6A TBL1XR1 ACADSB TMEM170B ZFP14 C2orf92 NSUN6 PGBD2
ZNF81 SYAP1 SLX4IP HACD3 DNAL1 ZNF345 OR2A9P CFAP69 ATG2B NCOA2 NSUN3 TBC1D32 PCGF3 DENND11 ZNF549 BLOC1S6 TMF1 ARHGEF9 RBAK ZNF140 CDC42BPA ZBTB44 FRK B4GALNT2 ZNF518A
ZKSCAN1 ZNF586 PCBD2 KIAA0232 ZNF527 TBC1D9 FAM120C ZNF268 UBR5 PIAS2 ZNF583 ERCC6L2 EYS TRAPPC3L ZNF431 ANKRD20A5P TMEM144 BMS1P22 TULP4 ANKRD18A PTCD2 LRP2BP DOP1A ZNF229 BLTP1
GPRASP3 CYP46A1 ZNF347 CRYBG3 ARFGEF3 NFX1 ZNG1A ZNF790 ZNF844 SMCHD1 SPDYE1 NFAT5 EPB41L5 USP15 SPOPL ZNF483 ZNF507 RPAP2 FSIP2 PLA2G12A EPC1 RP11-124L9.2 SEC22B ZNF544 PANK3
ZNF471 GLYATL1 ZNF28 MCCC1 RIC1 TSEN2 HAPSTR1 ZNF566 ZNF124 RP11-33B1.1 CARF FNIP1 ZNF518B ZNF234 RANBP17 XYLB MIPOL1 MIA3 KPNA5 AGO1 CCDC125 ZNF320 TTC3 LIMD1
